# 14996724-Table1Down

Organism: Homo sapiens
Source: Harmonizome dataset GeneSigDB Published Gene Signatures
Set type: PubMedID
Association: gene-PubMedID associations by PubMedID of publication reporting gene signature
Measurement: association by data aggregation

Genes (9):
COL1A2, SERPINE2, THBS1, PRSS23, MGARP, IGFBP3, CITED2, OXTR, COL3A1

Study: PMID:14996724
Link: http://genesigdb.org/genesigdb/signaturedetail.jsp?signatureId=14996724-Table1Down
